Organism: Mus musculus
Source: MSigDB 2026.2.Mm, GO biological process

Members (793):
Gga3, Csnk2a1, Zdhhc3, Hycc1, Agrn, Arl6ip5, Hgs, Nhlrc1, Golph3, Cacna1a, Rab8b, Dmtn, Rab34, Kif5b, Arfrp1, Kcnj11, Krt18, Emc2, Mmp9, Nup54, Exoc8, Tspan15, Shisa7, Rtp2, Emc6,
Bltp1, Grik5, Ndc1, Cacnb2, Adam22, Akt2, Picalm, Lgals9, Nrxn1, Zdhhc9, Hps6, Nptxr, Pacsin1, Duoxa2, Rhog, Ank2, Eps15, Washc1, Arhgap1, Mest, Rab6b, Dync1li1, Olfm2, Lrp4, Ins2,
Tm9sf5, Dennd1b, Rab11fip4, Pigr, Prkci, Atp2c1, Stxbp5l, Numb, Naca, Dennd4c, Mal, Clip3, Cdk5r1, Macf1, Gm24576, Gpc4, Kcnip4, Dsg3, Arfgef2, Steap2, Tomm70a, Ift122, Arl5b, Wdr59, Sec13,
Gpc6, Grin1, Mrap2, Tomm40, Exoc6b, Sgtb, Kcnip3, Crb3, Moap1, Akap5, Prnp, Ift27, Sytl2, Ehd3, Ap3d1, Tnik, Fcer1g, Mief2, Ndrg4, Cdk5, Abi3, Gorasp1, Sec61g, Stx16, Zdhhc22,
Tmem147, Csk, Ptpn23, Atad1, Camk2g, Crkl, Rab29, Actr3, Llgl1, Epb41l1, Palm, Sacm1l, Optn, Cyp46a1, Epha3, Flot1, Oga, Rock2, Vps26b, Grip1, Cdh1, Grk2, Ank1, Map7, Ank3,
Grm5, Itgb2, Vps13b, Tmem108, Rab7, Wnk3, Arf1, Git1, Mief1, Lztfl1, Snf8, Snap47, Entr1, Grin3b, Cnih3, Ccdc93, Vamp2, Cdh13, Stac3, Itgb1bp1, Cpe, Ramp3, Nptx1, Commd1, Kcne1,
Vps4a, Egfr, Folr2, Capn3, Nbea, Pkp1, Trip11, Nacad, Exoc1, Tmem59, Itga4, Tnf, Stx8, Pals1, Crk, Eipr1, Dlg2, Ptch1, Rragc, Pgap2, Arl3, Srp19, Aqp11, Ttc8, Cav3,
Grin2c, Emc10, Kcnb2, Snap23, Emp2, Mmgt2, Ehd1, Vps35, Chm, Aldh7a1, Nsf, Rab12, Chic2, Appl1, Ldlrap1, Crhbp, Rhoq, Dlg4, Vps54, Rab6a, Gsk3b, Cep19, Chp1, Chml, Epb41l3,
Ncln, Ap3b1, Rab3gap2, Rhbdf2, Ssna1, Wnk1, Sec61a2, Srp72, Gm24105, Lat, Vamp4, Rab11b, Bbip1, Nup155, Gper1, Syt1, Nherf1, Dpp6, Glra3, Irgm2, Micall1, Pex16, Cd81, Cask, Reep2,
Ptpn9, Pkdcc, Rab8a, Arhgef9, Atp2b4, Wipf3, Rap1a, Sptbn1, Pick1, Frrs1l, Ptn, Lyplal1, Stx11, C1ql3, Tm9sf3, Bcs1l, Dsg1a, Sfn, Camk2b, Cplx1, Ephb2, Ncf1, Lamc1, Zdhhc14, Rabggtb,
Rala, Myo1c, Ppp1r9b, Lpar1, Lamtor1, Golph3l, Rer1, Csrp3, Pex5, Rab11a, Lrrc15, Zdhhc20, Myo5b, Fcho2, Epg5, Ikbkb, Vps37d, Dennd1a, C1ql2, Nkd2, Hycc2, Dok7, Gria2, Cacng7, Nrxn2,
Nherf4, Apoe, Grin2b, Umod, Srp68, Ccdc88a, Rab32, Yif1b, Bax, Reln, Mmgt1, Cacng4, Lypd1, Lama1, Afdn, Rilpl1, Dbn1, Tiam1, Nmt2, Nme7, Sorbs2, Flot2, Stx1b, Srpra, Sh3glb1,
Acsl3, Tpbg, Gnai1, Emc3, Cd24a, Stom, Cln3, Exoc4, P2ry1, Atp2c2, Ift80, Slitrk3, Cnpy4, Vps29, Errfi1, Rab5if, Cacnb3, Syne3, Nptx2, Clasp2, Negr1, Cit, Snx17, S100a10, Gak,
Rab38, Myo1f, Pdzk1, Syngap1, Zdhhc2, Nomo1, Slc4a1, Arrb1, Pkp3, Ano1, Bbs1, Tmed2, Lgi1, Srp54c, Exoc7, Smurf1, Hspa5, Itgb1, Lrrc4, Reep1, Ankrd27, Pik3r2, Sec61a1, Fermt2, Prkaca,
Snx4, Tm9sf1, Vps52, Cacng5, Gpr179, Iqsec2, Vps50, Trem2, Rapsn, Arl13b, Rabgef1, Nlgn1, Wdr44, Rac1, Pla2g4e, Grik2, Rab3gap1, Pdpk1, Zfand2b, Akt1, Pram1, Cnst, C2cd6, Dennd1c, Gpc5,
Lyn, Ap4m1, Snx3, Sorbs1, Cd36, Sec61b, Inpp5k, Slc1a1, Timm9, Dusp18, Itgb7, Hras, Rtp4, Pls1, Pla2g3, Skap1, Pgrmc1, Slc12a5, Wnk4, Stx7, Ptprc, Sptbn4, Rtp3, Actb, Zdhhc12,
Bbs2, Flna, Tmem126a, Rnf115, Inpp5f, Braf, Cacnb1, Vps51, Stx12, Stx1a, Vps39, Ttc7, Rack1, Nherf2, Pex19, Samm50, Tnfrsf1a, Yjefn3, Prkcz, Rab31, Atp1b1, Ubl4a, Arhgef16, Kif2c, Jup,
Erbb2, Colq, Cript, Magi2, Lhfpl4, Snx31, Chrdl1, Get3, Zdhhc1, Golga4, Scrib, Emc1, Gga1, Traf6, Gpsm2, Psap, Efcab7, Pikfyve, Gga2, Coro1a, Capn10, Stx2, Pacs1, Snx30, Ramp1,
Madcam1, Slc30a1, Itgb3, Sec62, Lmnb1, Prkaa1, Tesc, Tmem150a, Zdhhc6, Rftn1, Ssh1, Dpp10, Tub, Rab13, Epm2a, Mtcl1, Wnt3a, Sec16a, Stx3, Stac2, Lrp6, Tgfb1, Olfm1, Amn, Gpr158,
Glrb, Vps37c, Cemip, Zdhhc15, Tmco1, Rab14, Ankrd13c, Ar, Golga7b, Srp54a, Itgb2l, Dlg1, Trarg1, Fxr1, Arl4c, Nmt1, Zdhhc11, Dusp21, Nectin3, Kat2a, Ypel4, Gabarap, Tspan33, Dnajc13, Mtx3,
Cd53, Caml, Ogt, Myo1d, Ehbp1l1, Gorasp2, Maip1, Rock1, Blzf1, Zdhhc23, Hsp90b1, Vps37a, Mrap, Fyb1, Rn7s6, Wdr24, Abca12, Mtx2, Htr1a, Prepl, Zdhhc24, Scn3b, Sesn2, Vamp3, Vps37b,
Adora1, Vps26a, Ttc7b, Stx6, Kalrn, Lmna, Tcaf1, Zmynd8, Shisa6, Itgam, Fyb2, Ramp2, Fyn, Sgta, Sort1, Naxe, Efr3b, Emc4, Dock2, Rab26, Zdhhc4, Srprb, Ap2b1, Tram1l1, Emc8,
Erbb4, Tcaf2, Atp6ap1, Folr1, Tm9sf4, Ift20, Prkg2, Cnih2, Ezr, Tspan9, Arl6, Bcl2l1, Camk2d, Emc9, Sirt6, Zdhhc5, Arhgap44, Mia2, Gpc2, Lama5, Mtx1, Dvl1, Actn2, Sh3pxd2b, Scarb2,
Gas6, Sorl1, Atp1b3, Lmnb2, Lmtk2, Frmd8, Lrp1, Sh3tc2, Emc7, Rdx, Timm10, Rraga, Dnm2, Vti1a, Abhd17a, Pak1, Pid1, Grin2a, Cacng8, Mamdc4, Sco1, Wdr72, Tmem88, Tcaf3, Bid,
Pip5k1a, Prkn, Pigw, Ehd2, Vil1, Mfsd8, Arl5a, Cttn, Wdr83os, C2cd5, Acap2, Rab11fip3, Vps53, Myadm, Dsg1b, Dnaja3, Nfasc, Camk2a, Pacs2, Myo5a, Stxbp5, Cib1, Lgals3, Bsg, Nlgn2,
Atp9a, Usp17le, Cox18, Duoxa1, Def6, Vamp5, Pik3ca, Arl13a, Vamp8, Ssr3, Ccl2, Stx4a, Sys1, Lypla1, Popdc1, Arpc2, Slc5a3, Clstn1, Rangrf, Prph2, Bag6, Ehbp1, Exoc6, Zfyve27, Lrrtm4,
Zdhhc7, Scp2, Arhgap8, Dlg3, Cacna2d2, Mtch2, Exoc2, Ppil2, Rabep1, Zdhhc21, Hpca, Cdh2, Efr3a, Sec63, Ghsr, Ccdc22, Hectd1, Clec2i, Musk, Large1, Arf6, Etv5, Lrrc7, Rab3ip, Nsg1,
Rilpl2, Snx7, Dchs1, Mapk10, Gphn, Zdhhc18, Atp13a1, Adcy6, Sec23a, Agr2, Dtnbp1, Fcgr2b, Glp1r, Mesd, Vti1b, Neto2, Llgl2, Neto1, Grip2, Kif13a, Ngdn, Clip1, Mylk, Cmtm6, Tram2,
Ppp2r5a, Ccdc47, Tsc2, Snx12, Ap2m1, Pard3, Tmbim1, Anxa2, Tm9sf2, Mtch1, Arl6ip1, Kcnb1, Adam10, Stac, Dag1, Dsg1c, Jsrp1, L1cam, Micall2, Exoc5, Slc7a11, Cwh43, Timm22, Mmp14, Rab10,
F11r, Wdr19, Ager, Thy1, Necab2, Fzd9, Ywhae, Rab17, Pex26, Ehd4, Gsn, Epha2, Lamb1, Map2k1, Arl5c, Sqstm1, Mtmr4, Bloc1s6, Tspan14, Gdi1, Tspan5, Gpc3, Rab11fip2, Cacng2, Shank3,
Bag4, Get1, Srp14, Ins1, Dab2, Itga3, Npc1, Tram1, Snx27, Vwc2, Pik3r1, Ephb1, Rtp1, Zdhhc19, Adipoq, Stxbp1, Fgf13, Itgal, Zdhhc8, Tent2, Golga7, Nrxn3, Tomm22, Pkp2, Cltc,
Oxa1l, Plekhf1, Srp9, Cacng3, Gpc1, Get4, Slmap, Gripap1, Ppfia1, Vps26c, Vps35l, Frmpd1, Phaf1, Rapgef4, Rab35, Ankrd50, Tnfaip6, Pex3

Gene list: GOBP_LOCALIZATION_WITHIN_MEMBRANE
localization within membrane
Exact source: GO:0051668
